# PMC2640319__F1

Organism: Homo sapiens
Source: Harmonizome dataset PFOCR Pathway Figure Associations 2023
Set type: pathway

Insulin and amino acid signaling pathway leading to the stimulation of translation initiation (Pathway Figure Optical Character Recognition, )

Genes (7):
- IRS1 (insulin receptor substrate 1)
- MTOR (mechanistic target of rapamycin kinase)
- PDK1 (pyruvate dehydrogenase kinase 1)
- PTEN (phosphatase and tensin homolog)
- RPS6 (ribosomal protein S6)
- TSC1 (TSC complex subunit 1)
- TSC2 (TSC complex subunit 2)

Study: PMC2640319
Link: https://pfocr.wikipathways.org/figures/PMC2640319__F1.html
